Organism: Homo sapiens
Source: miEAA, miRPathDB GO Biological process mature

microRNAs (15):
hsa-miR-1277-3p hsa-miR-130a-3p hsa-miR-133a-5p hsa-miR-133b hsa-miR-144-3p hsa-miR-146a-5p hsa-miR-152-3p hsa-miR-155-5p hsa-miR-199a-3p hsa-miR-199a-5p hsa-miR-200c-3p hsa-miR-296-5p hsa-miR-4667-5p hsa-miR-4700-5p hsa-miR-8089

microRNA set: negative regulation of endothelial cell migration
